negative regulation of apoptotic signaling pathway
Mus musculus, Gene Ontology annotations

Any process that stops, prevents or reduces the frequency, rate or extent of apoptotic signaling pathway.

Identifier: GO:2001234
Synonyms: negative regulation of apoptotic signalling pathway
Parent terms: is a negative regulation of signal transduction; is a negative regulation of apoptotic process; is a regulation of apoptotic signaling pathway
Regulates: negatively regulates apoptotic signaling pathway
Child terms with annotated genes: negative regulation of release of cytochrome c from mitochondria (21); negative regulation of mitochondrial outer membrane permeabilization involved in apoptotic signaling pathway (13); negative regulation of extrinsic apoptotic signaling pathway (103); negative regulation of intrinsic apoptotic signaling pathway (111)
Aspect: biological process
Evidence codes: IBA biological aspect of ancestor; IDA direct assay; IEA electronic annotation; IGI genetic interaction; IMP mutant phenotype; ISO sequence orthology; ISS sequence or structural similarity

Genes annotated directly (36):
- Gnai2 (G protein subunit alpha i2): involved in, ISO; IEA
- Hspb1 (heat shock protein family B (small) member 1): acts upstream of or within, IDA PMID:15731106
- Tmbim6 (transmembrane BAX inhibitor motif containing 6): involved in, IBA; IEA; ISO
- Nog (noggin): acts upstream of or within, IMP PMID:16712836
- Pcgf2 (polycomb group ring finger 2): acts upstream of or within, IGI with Bmi1 (negatively regulates apoptotic signaling pathway) PMID:11290297 | involved in, IEA
- Csnk2a1 (casein kinase 2, alpha 1 polypeptide): involved in, ISS
- Bax (BCL2-associated X protein): acts upstream of or within, IGI with Nanos3 (negatively regulates apoptotic signaling pathway) PMID:18436203
- Cth (cystathionine gamma lyase): acts upstream of or within, IMP PMID:22244329
- Madd (MAP-kinase activating death domain): acts upstream of or within, IMP PMID:14735464
- Igbp1 (immunoglobulin (CD79A) binding protein 1): acts upstream of or within, IMP PMID:15499020
- Pam16 (presequence translocase-asssociated motor 16): acts upstream of or within, IMP PMID:20719856
- Ing2 (inhibitor of growth family, member 2): acts upstream of or within, IMP PMID:21124965
- Bcl2 (B cell leukemia/lymphoma 2): acts upstream of or within, IDA PMID:11546872 | involved in, IEA; ISO
- Gata4 (GATA binding protein 4): involved in, IDA (occurs in cardiac muscle cell) PMID:25590961
- Bdnf (brain derived neurotrophic factor): involved in, IGI with RNAcentral:URS000055128B_10090 (occurs in sensory neuron of dorsal root ganglion) PMID:26708520
- Tnf (tumor necrosis factor): acts upstream of or within, ISO
- Bmf (BCL2 modifying factor): acts upstream of or within, IMP PMID:11546872
- Map3k7 (mitogen-activated protein kinase kinase kinase 7): acts upstream of or within, IGI with Tnf (negatively regulates apoptotic signaling pathway) PMID:16260493; IMP (negatively regulates apoptotic signaling pathway) PMID:16260493
- Faim2 (Fas apoptotic inhibitory molecule 2): acts upstream of or within, IMP (negatively regulates apoptotic signaling pathway) PMID:21209208
- Igf1 (insulin-like growth factor 1): involved in, IEA
- Psen2 (presenilin 2): acts upstream of or within, IGI with Psen1 (negatively regulates apoptotic signaling pathway) PMID:15148382 | involved in, IEA
- Psen1 (presenilin 1): acts upstream of or within, IGI with Psen2 (negatively regulates apoptotic signaling pathway) PMID:15148382 | involved in, IEA
- Wnt4 (WNT family member 4): acts upstream of or within, IGI with Ctnnb1 (negatively regulates apoptotic signaling pathway) PMID:20454446; IGI with Inhbb (negatively regulates apoptotic signaling pathway) PMID:20454446
- Meis3 (Meis homeobox 3): acts upstream of or within, IMP PMID:21059917
- Mnt (max binding protein): acts upstream of or within, IMP PMID:12970171
- Nanos3 (nanos C2HC-type zinc finger 3): acts upstream of or within, IGI with Bax (negatively regulates apoptotic signaling pathway) PMID:18436203; IMP (negatively regulates apoptotic signaling pathway) PMID:18436203
- Asah2 (N-acylsphingosine amidohydrolase 2): involved in, ISS; ISO
- Rb1 (RB transcriptional corepressor 1): involved in, ISO; IEA
- Ctnnb1 (catenin beta 1): acts upstream of or within, IMP (negatively regulates apoptotic signaling pathway) PMID:15131783; IGI with Wnt4 (negatively regulates apoptotic signaling pathway) PMID:20454446; IMP (negatively regulates apoptotic signaling pathway) PMID:20454446
- Bmi1 (Bmi1 proto-oncogene, polycomb ring finger): acts upstream of or within, IGI with Pcgf2 (negatively regulates apoptotic signaling pathway) PMID:11290297 | involved in, IEA
- Aatf (apoptosis antagonizing transcription factor): acts upstream of or within, IGI with Maged1 PMID:17488777
- Hsph1 (heat shock 105kDa/110kDa protein 1): acts upstream of or within, IMP PMID:16857185
- Tpt1 (tumor protein, translationally-controlled 1): involved in, IBA
- Mrtfa (myocardin related transcription factor A): acts upstream of or within, IDA PMID:12019265
- Mdm2 (MDM2 proto-oncogene): involved in, ISO; IEA
- Cdk11b (cyclin dependent kinase 11B): acts upstream of or within, IMP PMID:15060143

Genes annotated directly: involved in, IEA; ISO (6):
- Cx3cl1 (C-X3-C motif chemokine ligand 1)
- Mapk8ip2 (mitogen-activated protein kinase 8 interacting protein 2)
- Nr4a2 (nuclear receptor subfamily 4, group A, member 2)
- Ppef2 (protein phosphatase, EF hand calcium-binding domain 2)
- Qars1 (glutaminyl-tRNA synthetase 1)
- Wnt16 (WNT family member 16)

Genes annotated directly: involved in, ISO (5):
Cx3cr1, Ep300, Gnai3, Grk2, Maz

Further genes annotated to more specific terms (206):
Acaa2, Ackr3, Acvr1, Agap2, Akt1, Ar, Armc10, Arrb2, Atad5, Atf4, Bag5, Bak1, Bcl2l1, Bcl2l10, Bcl2l12, Bcl2l2, Bdkrb2, Bid, Birc6, Bmp4, Bok, Brca1, Ca3, Ccar2, Cd44,
Cd74, Cdkn2d, Cep63, Cflar, Ckmt1, Clu, Col2a1, Cpe, Creb3, Creb3l1, Csf2, Ctnna1, Cttn, Cxcl12, Dab2, Dapk1, Ddias, Ddx3x, Dnaja1, Ell3, Eno1, Epo, Eya1, Faim, Faiml,
Fbxo7, Fcmr, Fga, Fgb, Fgf10, Fgf2, Fgg, Fignl1, Fxn, Fyn, Fzd1, Fzd9, G2e3, Gas1, Gata1, Gclc, Gclm, Gdnf, Gfral, Ghitm, Gpx1, Grina, Gsk3b, Gstp1, Gstp2,
Gstp3, Hdac1, Hdac2, Hells, Herpud1, Hgf, Hif1a, Higd1a, Hmgb2, Hmox1, Hspa1a, Hspa1b, Htt, Hyou1, Icam1, Ier3, Ikbkg, Il10, Il19, Il1b, Il4, Il7, Itga6, Itgav, Itprip,
Ivns1abp, Kdm1a, Kdm6a, Klf4, Lgals3, Lmna, Lrrk2, Map2k1, Map2k5, Mapk7, Mapk8ip1, Marchf7, Mcl1, Mdm4, Mfn2, Mif, Mmp9, Mpv17l, Muc1, Nfe2l2, Nme5, Noc2l, Nol3, Nono, Nrg1,
Nrp1, Opa1, Pak5, Park7, Parl, Pdx1, Pea15a, Peli3, Phip, Pik3cb, Pink1, Plaur, Ppef1, Ppia, Ppif, Prdx2, Prelid1, Prkn, Psmd10, Psme3, Ptgs2, Ptpn1, Pttg1ip, Pycr1, Rack1,
Raf1, Rb1cc1, Rela, Rffl, Ripk1, Rnf34, Rps6kb1, Rrm2b, Rrn3, Rtkn2, Scg2, Selenos, Serpine1, Sfrp2, Sgk3, Sgms1, Sh3glb1, Sh3rf1, Siah2, Sirt1, Slc25a5, Slc35f6, Snai1, Snai2, Sod2,
Src, Stat3, Stradb, Syvn1, Tcf7l2, Tert, Tgfbr1, Tmbim1, Tmem14a, Tmem161a, Tnfaip3, Tnfrsf22, Tnfrsf23, Tnfrsf4, Tnfsf4, Trap1, Triap1, Trim32, Txndc12, Unc5b, Uri1, Usp47, Vdac2, Vegfa, Wfs1,
Wnt1, Xbp1, Yap1, Ybx3, Zfp385a, Zmynd11
